# Generalized glucocorticoid resistance syndrome ORPHA:786

Organism: Homo sapiens
Source: Enrichr library Orphanet Augmented 2021
Set type: genes associated with a disease
Resource: http://www.orphadata.org/

Genes (101):
APBB1IP APOL3 APOL6 B2M BCL2A1 BIRC3 CARD16 CARD6 CARINH CASP1 CASP4 CD44 CERKL CLEC2B CLIP4 CMAHP CREBRF CSGALNACT2 CTSS CYLD DDX60L DENND4A DOCK10 DOCK2 DPYD
ERAP1 ERAP2 ETS1 EVI2A EVI2B FBXL3 FLI1 FYB1 GAB3 GBP1 GBP2 GBP3 GLIPR1 GPR183 IFI16 IFI44 IFI44L IFIT3 IL7R IRF1 IRF2 ITGA4 ITSN2 JAK1 JAK2
KAT2B LNPEP LRRC8C LRRK2 LY96 LYST MAP3K2 MBNL1 MDFIC MR1 NCF2 NLRC5 NMI NR3C1 OAS2 PCGF5 PDCD1LG2 PHF11 PLEKHA2 PPP3CC PSMB9 PTPN22 PTPRC RFTN1 RUNX1
SAMD9 SAMD9L SLC16A7 SLC9A9 SLFN11 SP100 SP110 SP140L SRGN STAT4 STK17A STK17B STOM STX11 SYNE1 SYNE3 TANK TGFBR2 TLR1 TLR6 TNFAIP3 TRIM38 VSIR WIPF1 XAF1
ZEB2
